Organism: Homo sapiens
Source: CellMarker 2.0
Tissue: Undefined
Condition: normal

Marker genes (7):
- GFAP (glial fibrillary acidic protein): company (PMID ); experiment (PMID 30135510, 31784728)
- ALDH1L1 (aldehyde dehydrogenase 1 family member L1): company (PMID )
- SLC1A3 (solute carrier family 1 member 3): reported as GLAST; company (PMID )
- S100-beta: company (PMID )
- Glutamine synthetase: company (PMID )
- S100B (S100 calcium binding protein B): experiment (PMID 31784728)
- SLC1A2 (solute carrier family 1 member 2): company (PMID )

Cell type: Astrocyte, Undefined
Cell Ontology: CL:0000127
Papers: Sodium valproate rescues expression of TRANK1 in iPSC-derived neural cells that carry a genetic variant associated with serious mental illness. Molecular psychiatry 2019 (PMID 30135510) | Neuronal impact of patient-specific aberrant NRXN1α splicing. Nature genetics 2019 (PMID 31784728)
